sensory perception of touch (GO:0050975)
Caenorhabditis elegans, WormEnrichr library GO Biological Process AutoRIF

Set type: genes linked to the term through PubMed papers that mention both

Genes (100):
- age-1 (Phosphatidylinositol 3-kinase age-1)
- ahr-1 (Aryl hydrocarbon receptor protein 1)
- anoh-1 (Anoctamin)
- cat-4 (GTP cyclohydrolase 1)
- ced-1 (Cell death abnormality protein 1)
- ced-7 (ABC transporter ced-7;ABC transporter domain-containing protein)
- ced-8 (Cell death abnormality protein 8)
- ceh-13 (Homeobox protein ceh-13)
- cfz-2 (Frizzled-2)
- chk-1 (Serine/threonine-protein kinase chk-1)
- chk-2 (Serine/threonine-protein kinase chk-2)
- clhm-1 (Calcium homeostasis modulator protein)
- coel-1 (Tubulin-specific chaperone cofactor E-like protein)
- comt-4 (O-methyltransferase)
- cwn-1 (Protein Wnt-1)
- cwn-2 (Protein Wnt-2)
- daf-16 (Forkhead box protein O)
- dlk-1 (Mitogen-activated protein kinase kinase kinase dlk-1)
- dop-3 (Dopamine receptor 3)
- dop-4 (Dopamine receptor 4)
- dsh-1 (DiSHevelled related)
- egl-10 (Regulator of G-protein signaling egl-10)
- egl-19 (Voltage-dependent L-type calcium channel subunit alpha)
- egl-44 (TEA domain-containing protein;Transcription enhancer factor-like protein egl-44)
- egl-47 (putative G-protein coupled receptor egl-47)
- egl-5 (Homeobox protein egl-5)
- flp-18 (SVPGVLRF-amide 3)
- flp-20 (FMRF-Like Peptide)
- flp-21 (GLGPRPLRF-amide)
- fsn-1 (F-box/SPRY domain-containing protein 1)
- glo-4 (X-linked retinitis pigmentosa GTPase regulator homolog)
- gst-4 (Glutathione S-transferase 4)
- hlh-14 (Helix-loop-helix protein 14)
- hpo-30 (Clc-like protein)
- hsp-16.2 (Heat shock protein hsp-16.2;SHSP domain-containing protein)
- let-502 (Rho-associated protein kinase let-502)
- lig-4 (DNA ligase IV)
- lin-17 (Frizzled-4)
- lin-39 (Homeobox protein lin-39)
- lin-44 (Abnormal cell lineage protein 44)
- map-2 (Methionine aminopeptidase 2)
- mec-10 (Degenerin mec-10)
- mec-12 (Detyrosinated tubulin alpha-3 chain)
- mec-19 (uncharacterized protein)
- mec-2 (Band 7 domain-containing protein;Mechanosensory protein 2)
- mec-3 (Mechanosensory protein 3)
- mec-4 (Degenerin mec-4)
- mec-6 (Mechanosensory abnormality protein 6)
- mec-7 (Tubulin beta-1 chain)
- mfb-1 (F-box domain-containing protein)
- mig-5 (Segment polarity protein dishevelled homolog mig-5)
- nca-2 (Ion transport domain-containing protein)
- nhr-69 (Nuclear hormone receptor family member nhr-69)
- nlg-1 (Carboxylesterase type B domain-containing protein;Neuroligin-1)
- nmr-1 (LITAF domain-containing protein)
- npr-1 (Neuropeptide receptor npr-1)
- nra-2 (Nicalin)
- nrx-1 (Neurexin-3-beta)
- old-1 (Tyrosine-protein kinase receptor old-1)
- osm-9 (Ion transport domain-containing protein)
- oxi-1 (Ubiquitin-protein ligase E3B)
- pdf-1 (Pigment dispersing factor homolog pdf-1)
- pdfr-1 (Calcitonin receptor-like protein 1)
- pink-1 (Serine/threonine-protein kinase pink-1, mitochondrial)
- poml-1 (PON (paraoxonase) and MEC-6 Like)
- prkl-1 (LIM zinc-binding domain-containing protein)
- ptl-1 (Microtubule-associated protein)
- rfip-1 (FIP-RBD domain-containing protein)
- rhgf-1 (Guanine nucleotide exchange factor)
- ric-3 (Resistance to inhibitors of cholinesterase protein 3)
- rpm-1 (E3 ubiquitin-protein ligase rpm-1)
- ser-2 (G-protein coupled receptors family 1 profile domain-containing protein;Tyramine receptor Ser-2)
- slt-1 (Slit homolog 1 protein)
- sod-1 (Superoxide dismutase)
- stl-1 (Stomatin-like protein stl-1)
- tax-4 (Cyclic nucleotide-gated channel)
- tba-1 (Tubulin alpha chain)
- tba-2 (Tubulin alpha-2 chain)
- tbb-1 (Tubulin beta chain)
- tbb-2 (Tubulin beta-2 chain)
- trp-4 (Ion transport domain-containing protein)
- txdc-9 (Thioredoxin domain-containing protein 9)
- tyra-3 (G-protein coupled receptors family 1 profile domain-containing protein)
- unc-103 (Cyclic nucleotide-binding domain-containing protein;Potassium voltage-gated channel unc-103)
- unc-116 (Kinesin heavy chain)
- unc-16 (JNK-interacting protein)
- unc-40 (Netrin receptor unc-40)
- unc-43 (Calcium/calmodulin-dependent protein kinase II association-domain domain-containing protein;Calcium/calmodulin-dependent protein kinase type II)
- unc-49 (Gamma-aminobutyric acid receptor subunit beta;Neur_chan_memb domain-containing protein;Neurotransmitter-gated ion-channel ligand-binding domain-containing protein;Neurotransmitter-gated ion-channel transmembrane domain-containing protein;uncharacterized protein)
- unc-5 (Netrin receptor unc-5)
- unc-50 (Protein unc-50)
- unc-6 (Netrin unc-6)
- unc-68 (Ryanodine receptor)
- unc-70 (Spectrin beta chain)
- unc-76 (MitMem_reg domain-containing protein;UNC-76)
- unc-77 (Sodium leak channel NALCN)
- unc-8 (Degenerin unc-8)
- unc-86 (Transcription factor unc-86)
- vang-1 (Vang-like protein)
- zag-1 (Zinc finger E-box-binding homeobox protein zag-1)
